Organism: Mus musculus
Source: Enrichr library Azimuth 2023
Set type: marker genes of a cell type
Resource: https://azimuth.hubmapconsortium.org/

Genes (9):
- Apod (apolipoprotein D)
- Slc6a20a (solute carrier family 6 (neurotransmitter transporter), member 20A)
- Ranbp3l (RAN binding protein 3-like)
- Bmp6 (bone morphogenetic protein 6)
- Colec12 (collectin sub-family member 12)
- Slc7a11 (solute carrier family 7 (cationic amino acid transporter, y+ system), member 11)
- Atp1a2 (ATPase, Na+/K+ transporting, alpha 2 polypeptide)
- Lama1 (laminin, alpha 1)
- Ptgds (prostaglandin D2 synthase (brain))

Gene list: Mouse Motor Cortex-cross-species Cluster-Vascular Lepotomeningeal Cell
